Organism: Mus musculus
Source: RegNetwork

Targets (9):
- Atp6v1a (ATPase, H+ transporting, lysosomal V1 subunit A)
- Cdk9 (cyclin dependent kinase 9)
- Ilf3 (interleukin enhancer binding factor 3)
- Nanog (Nanog homeobox)
- Pou5f1 (POU domain, class 5, transcription factor 1)
- Prkdc (protein kinase, DNA activated, catalytic polypeptide)
- Ruvbl1 (RuvB-like AAA ATPase 1)
- Sae1 (SUMO1 activating enzyme subunit 1)
- Snrpd1 (small nuclear ribonucleoprotein D1)

Regulator: Ilf2 (interleukin enhancer binding factor 2)
